Organism: Homo sapiens
Source: miEAA, miRTarBase mature

microRNAs (65):
hsa-miR-1199-5p, hsa-miR-1237-5p, hsa-miR-125b-5p, hsa-miR-1268a, hsa-miR-1268b, hsa-miR-1283, hsa-miR-1296-3p, hsa-miR-1343-5p, hsa-miR-149-3p, hsa-miR-16-5p, hsa-miR-17-3p, hsa-miR-1909-3p, hsa-miR-2114-3p, hsa-miR-3184-3p, hsa-miR-3200-5p, hsa-miR-328-5p, hsa-miR-329-3p, hsa-miR-340-5p, hsa-miR-362-3p, hsa-miR-3941, hsa-miR-3973, hsa-miR-4303, hsa-miR-4447, hsa-miR-4472, hsa-miR-4481,
hsa-miR-4488, hsa-miR-4697-5p, hsa-miR-4716-3p, hsa-miR-4719, hsa-miR-4723-5p, hsa-miR-4728-5p, hsa-miR-4745-5p, hsa-miR-4781-5p, hsa-miR-485-3p, hsa-miR-520g-3p, hsa-miR-520h, hsa-miR-539-3p, hsa-miR-5698, hsa-miR-602, hsa-miR-603, hsa-miR-6090, hsa-miR-6510-5p, hsa-miR-6722-3p, hsa-miR-6751-3p, hsa-miR-6785-5p, hsa-miR-6794-5p, hsa-miR-6795-5p, hsa-miR-6798-5p, hsa-miR-6805-5p, hsa-miR-6817-3p,
hsa-miR-6823-3p, hsa-miR-6825-5p, hsa-miR-6853-5p, hsa-miR-6870-5p, hsa-miR-6873-3p, hsa-miR-6883-5p, hsa-miR-6885-5p, hsa-miR-6887-5p, hsa-miR-6895-3p, hsa-miR-7109-5p, hsa-miR-7110-3p, hsa-miR-7111-5p, hsa-miR-8485, hsa-miR-92a-3p, hsa-miR-939-5p

microRNA set: QSOX2
